# H zone

Organism: Xenopus laevis
Source: Gene Ontology annotations
Aspect: cellular component
Evidence codes: IEA electronic annotation

A relatively pale zone traversing the center of the A band of a sarcomere, visible in relaxed muscle fibers; consists of the central portion of thick (myosin) filaments that are not overlapped by thin (actin) filaments.

Genes annotated directly (1):
- dst.L (dystonin L homeolog): located in, IEA

Identifier: GO:0031673
Synonyms: H band; H disc
Parent terms: is a cellular anatomical structure; part of A band
